Organism: Mus musculus
Source: miEAA, NPInter mature

microRNAs (1):
- mmu-miR-142a-3p

microRNA set: Zbtb39
